Gene list: GOBP_REGULATION_OF_RESPONSE_TO_REACTIVE_OXYGEN_SPECIES
Species: Mus musculus
Database: MSigDB 2026.2.Mm, GO biological process
Description: regulation of response to reactive oxygen species
Exact source: GO:1901031

Members (12):
- Adcyap1r1 (adenylate cyclase activating polypeptide 1 receptor 1)
- Atox1 (antioxidant 1 copper chaperone)
- Atp7a (ATPase, copper transporting, alpha polypeptide)
- Cd36 (CD36 molecule)
- Dhfr (dihydrofolate reductase)
- Epor (erythropoietin receptor)
- Fbln5 (fibulin 5)
- Gch1 (GTP cyclohydrolase 1)
- Nfe2l2 (nuclear factor, erythroid derived 2, like 2)
- Sesn1 (sestrin 1)
- Sesn2 (sestrin 2)
- Sesn3 (sestrin 3)
